Organism: Rattus norvegicus
Source: Gene Ontology annotations
Aspect: molecular function
Evidence codes: IBA biological aspect of ancestor; IEA electronic annotation; IMP mutant phenotype; ISO sequence orthology; ISS sequence or structural similarity

Genes annotated directly (5):
- Lrrc8a (leucine rich repeat containing 8 VRAC subunit A): enables, IMP PMID:28833202; ISS; IBA; IEA; 1 more
- Lrrc8b (leucine rich repeat containing 8 VRAC subunit B): contributes to, IEA; ISO | enables, IBA
- Lrrc8c (leucine rich repeat containing 8 VRAC subunit C): contributes to, IMP PMID:28833202; ISS; IEA; ISO | enables, ISS; IEA; ISO
- Lrrc8d (leucine rich repeat containing 8 VRAC subunit D): contributes to, IMP PMID:28833202; ISS; ISO | enables, ISO
- Lrrc8e (leucine rich repeat containing 8 VRAC subunit E): contributes to, ISS; ISO | enables, IBA; IEA; ISO

Shown not to apply (3):
Ttyh1 Ttyh2 Ttyh3

Further genes annotated to more specific terms (5):
Clcn2, Clcn3, Ttyh1, Ttyh2, Ttyh3

GO term: volume-sensitive anion channel activity
Enables the transmembrane transfer of a monoatomic anion by a volume-sensitive channel. A volume-sensitive channel is a channel that responds to changes in the volume of a cell.
Identifier: GO:0005225
Parent terms: is a monoatomic anion channel activity
Child terms with annotated genes: volume-sensitive chloride channel activity (5)
